Organism: Candida parapsilosis CDC317
Source: Gene Ontology annotations
Aspect: molecular function
Evidence codes: IEA electronic annotation

Genes annotated directly (1):
- OFD1 (oxidative DNA demethylase): enables, IEA

Further genes annotated to more specific terms (3):
CPAR2_402210, CPAR2_101360, CPAR2_214150

GO term: 2-oxoglutarate-dependent dioxygenase activity
Catalysis of the reaction: A + 2-oxoglutarate + O2 = B + succinate + CO2. This is an oxidation-reduction (redox) reaction in which hydrogen or electrons are transferred from 2-oxoglutarate and one other donor, and one atom of oxygen is incorporated into each donor.
Identifier: GO:0016706
Synonyms: 2-oxoglutarate dioxygenase activity; oxidoreductase activity, acting on paired donors, with incorporation or reduction of molecular oxygen, 2-oxoglutarate as one donor, and incorporation of one atom each of oxygen into both donors
Parent terms: is a oxidoreductase activity, acting on paired donors, with incorporation or reduction of molecular oxygen; is a dioxygenase activity
Child terms with annotated genes: histone H3K4me/H3K4me2/H3K4me3 demethylase activity (1); trimethyllysine dioxygenase activity (1); alpha-ketoglutarate-dependent xanthine dioxygenase activity (1)
